# protein localization (GO:0008104)

Organism: Rattus norvegicus
Source: miEAA, GO Annotations indirect mature

microRNAs (11):
rno-miR-132-3p, rno-miR-200a-3p, rno-miR-7a-5p, rno-miR-127-3p, rno-miR-30b-5p, rno-miR-30c-5p, rno-miR-181a-5p, rno-miR-30a-5p, rno-miR-34a-5p, rno-miR-1-3p, rno-miR-145-5p
